Transcription factor: ZNF583 (zinc finger protein 583)
Species: Homo sapiens
Database: ChEA3 tissue library, prostate
Content: genes co-expressed with the factor in samples of this tissue

Co-expressed genes (300):
ZNF829, ZNF567, ERCC4, NKAP, EFCAB11, LILRA5, SLC28A2, ZNF19, SCIMP, ZNF766, CFAP92, DCDC1, LILRA2, RP11-849H4.2, RP11-586D19.1, SPINK9, IFT38, ZNF268, ZNF383, GEMIN6, ZNF665, TSPAN10, ZNF382, DNAAF4, ZNF788P,
METTL15, ZNF396, IYD, ZNF570, NME7, ZNF273, ABRAXAS1, ZNF345, FRRS1L, ZNF674, DISP2, HERC2P4, SIGLEC10, TPTE2P2, SENP8, ZNF546, RP11-286N22.8, ZNF566, ZFP82, ANKRD20A3P, AC008132.13, TRIM72, LRRC49, DGKB, ZNF850,
DNAJC5B, DNAL1, ZNF556, IKZF3, ZNF573, WHAMMP3, ZNF490, ZNF554, RPL3L, XKR4, ZNF544, PDP2, PAAF1, ACBD7, SVOP, ABCC9, AAMDC, ZNF578, ANKRD20A8P, PRR19, SYNPO2L, ZNF844, FRG1HP, TCAM1P, ZNF568,
COL19A1, ZNF426, GOLGA8R, FAM161B, MTO1, RP11-12A20.7, NSUN6, TMEM192, ZNF557, CCR4, CATIP, FCAR, SPATA31A7, CTD-2026D20.3, KLHL33, ZNF470, UBE2Q2P1, ZNF286B, ZNF70, SAG, GRIN2A, TCF23, ZNF675, ZNF773, AC025335.1,
ANKRD20A17P, SLC16A12, LRRC57, RP11-726G1.1, MAB21L3, DUSP19, ALG14, PTGES3L, KIF27, KIF6, Z97634.3, ZNF124, CA5A, ACKR2, ETFBKMT, ZNF549, ZBTB8A, LRTOMT, STX17, CCT6B, PIGBOS1, CACNA1A, ZNF101, SV2C, MGAT4C,
CYP17A1, FAM153CP, SBF2, RP11-153M7.3, OR7E94P, SUZ12P1, AC005176.2, RSU1P2, XKR9, DLEU1, MOBP, ZNF599, CCDC180, TMEM132B, LINC00680, PIGP, MTCO1P25, UBE2Q2P2, TMEM191C, RBM22P2, ZNF791, DNAAF1, ZNF347, AC005154.7, RNFT2,
HERC2P5, LDHAL6CP, PCDHB1, IL21R, UEVLD, SPECC1L-ADORA2A, ZNF529, TOGARAM2, HERC2P8, PLEKHD1, MCF2L2, RP11-1016B18.1, ZNF793, PPP2R2B, ZNF726, KIAA2012, ANKS4B, AC008565.1, SLC16A10, LIPC, GNRHR2, LRTM3, XX-CR54.1, ZNF527, FER1L5,
ATP10B, PGBD4, ZNF774, DUSP28, BCRP2, CNDP1, ZC3H12B, RP4-701O16.5, ZSCAN5A, KCNE3, LRRC36, ZNF200, CCL22, ZNF785, ZKSCAN3, SLCO1A2, BP-2189O9.2, CHRNA7, AC110926.4, WDR31, KLRK1, RP11-390M11.1, TPTEP1, SLC25A16, ZFP30,
RP11-551L14.4, CCDC148, CDHR4, DDX25, CD33, OR7D2, ZNF713, BMS1P17, LRRC74BNL, GOLGA6L22, ZNF280D, P2RX7, VDAC1P8, PLD5, ELOCP33, SLC19A3, TARS3, ZNF44, IFT22, OR4A14P, UBXN8, FAM204A, HOATZ, PKD2L2, PARGP1,
ZC3H6, RP11-47I22.4, PKNOX1, DAND5, SEPTIN7P2, TSGA13, LAIR1, ZNF169, MCPH1, ATG10, FAM221A, XPNPEP3, CC2D2B, ORC4, NLRP8, HYKK, GPRASP3, C2orf81, CD226, DIS3L, TEX9, CHST6, RPS6KA5, ZNF320, SLC2A4,
SCAND2P, ZNF431, LYPD5, ZFP14, PDZD7, ATP1A4, KIR3DX1, KCNE4, ZNF157, SHISA9, CYP19A1, OTOA, AC156455.2, ABCA9, TBC1D8B, STMND1, LRRC37BP1, PGM5P2, ZNF100, CCPG1, RDH16, LRRC37A, CTD-2245F17.3, RRP8, PDCD6IPP2,
RP5-1000K24.2, WASHC2EP, ZNF891, ZNF90, EPC1, HHLA2, AC073065.3, AC010980.2, HMGB1P39, MISFA, C5AR2, ZNF813, RP11-307A17.2, ZNF611, NANOG, PRXL2C, PIWIL3, FAM227A, TMEM231, C4orf36, ZNF542P, SGK3, MIPOL1, RP11-15B24.5, LCTL
